Gene set: GOBP_CELL_CELL_ADHESION_MEDIATED_BY_CADHERIN
Species: Mus musculus
Database: MSigDB 2026.2.Mm, GO biological process
Description: cell-cell adhesion mediated by cadherin
Exact source: GO:0044331

Members (60):
Adam19, Afdn, Bhlha15, Bmp6, Cd2ap, Cdh1, Cdh10, Cdh11, Cdh12, Cdh13, Cdh15, Cdh17, Cdh18, Cdh19, Cdh2, Cdh20, Cdh22, Cdh24, Cdh26, Cdh3, Cdh4, Cdh5, Cdh6, Cdh7, Cdh8,
Cdh9, Cdhr18, Cdhr2, Celsr1, Celsr2, Celsr3, Ctnnb1, Ctnnd1, Cttn, Dennd6a, Epcam, Fat1, Fat2, Fat3, Fat4, Fer, Flot1, Golga1, Mad2l2, Mmp24, Nexmif, Notch1, Notch4, Parp12, Plekha7,
Ppm1f, Prkd1, Ptpru, Rgcc, Smad7, Tgfb1, Tjp1, Vegfa, Wnt3a, Wnt5a
